ATP-dependent peptidase activity
Rattus norvegicus, Gene Ontology annotations

Catalysis of the hydrolysis of peptide bonds, driven by ATP hydrolysis.

Identifier: GO:0004176
Parent terms: is a peptidase activity; is a ATP-dependent activity
Aspect: molecular function
Evidence codes: IBA biological aspect of ancestor; IDA direct assay; IEA electronic annotation; ISO sequence orthology; ISS sequence or structural similarity

Genes annotated directly (4):
- Clpp (caseinolytic mitochondrial matrix peptidase proteolytic subunit): enables, IEA; IBA
- Clpx (caseinolytic mitochondrial matrix peptidase chaperone subunit X): contributes to, ISS; ISO
- Lonp1 (lon peptidase 1, mitochondrial): enables, IDA PMID:12752449; IEA; IBA; ISO
- Yme1l1 (YME1-like 1 ATPase): enables, IEA; ISS; IBA; ISO

Genes annotated directly: enables, IEA (5):
Spg7 Lonp2 Potec Afg3l1 Afg3l2
